# hsa-miR-3064-5p

Organism: Homo sapiens
Source: Harmonizome dataset TargetScan Predicted Conserved microRNA Targets
Set type: microRNA
Association: target gene-microRNA associations predicted using conserved miRNA seed sequences
Measurement: association by computational motif search

Genes (439):
SMC1A, ZNRF2, PNO1, WASF3, PIP4K2B, RPGRIP1L, AARS2, ZFAND3, ATP1B4, ARHGAP21, TXNIP, M6PR, AREL1, BAIAP2L1, PHACTR4, EIF5, BTBD6, NECTIN4, AP1G1, RNF5, RASSF8, OGT, LEMD2, MMD2, SULT1C2,
AGO1, JPH1, CNNM4, KRABD4, KIF4A, TBL1X, SENP1, MRPL52, REPS2, SLFN13, ACVRL1, SEZ6, UBE2QL1, TMOD2, STK24, SLFN11, BAG4, CACUL1, ZNF646, ZBTB3, FRMPD4, PRKACA, KRT1, NDRG3, ATF7,
PAN3, TMEM248, ARHGEF37, ADD1, TGFB2, ABLIM3, R3HDM4, PDE10A, JOSD1, TTI1, INHBB, XYLT1, TOM1L2, RHOJ, POLDIP3, NR1I2, BABAM2, WASHC4, ABCD4, GGCX, RNF26, HSPB6, SIRPB2, GABRB2, DGCR8,
CDIP1, HOOK3, KMT2D, TXLNA, JADE2, ST3GAL3, DHCR24, CDCA5, TAFA3, FSTL4, ZDHHC7, KLHDC3, GPN2, PHF21A, CAPN6, DPP4, ZSWIM6, HHAT, PPIL4, ABCC1, FAM107B, RAD23A, CDH11, CRY2, CRISPLD1,
GPR107, MYH9, PALM2AKAP2, MYD88, ADGRL1, LINC03040, ADGRG2, PPP1R3B, TMED10, KCNE4, CHD1, GPRC5B, PTPRT, TMEM43, PODN, TAMALIN, CCDC6, KCTD4, CDV3, SMURF1, TSPAN18, TCAIM, AGO2, PAX5, INTS3,
TMEM108, PIP5K1A, JDP2, DIRAS1, HECTD1, RSBN1L, SLC4A8, ABHD15, CASZ1, PDGFRB, SP7, PHLPP2, PCLO, SRGAP2, IP6K1, SLC2A1, HNRNPA2B1, SMO, CEP44, SREBF2, ODF1, PDS5A, WIPF1, DNAJB9, DPYSL2,
MCTP2, PGLYRP4, DDX3X, WDR45, MAFF, MARVELD1, PLXNA2, CAMTA2, IL11, FBXO45, SLC31A2, NNAT, HMOX2, IP6K2, PLEC, SMIM12, BNIPL, JPH2, CERS2, TCP11, CPT2, GARRE1, PARP16, ARHGEF4, IDE,
TMEM135, BMERB1, NFYA, RNF2, PAK6, PDE1A, ARIH2, FAM219A, B4GALNT1, COL4A6, ZNF704, CELSR3, RAP1A, KCNN3, RAB43, ABHD4, SPR, EIF4EBP1, SORT1, ISY1-RAB43, CLLU1, PADI2, SF1, PDE1B, CRTC2,
NONO, AFG2A, ERGIC1, POLR1E, ANKRD13B, RAB31, STXBP5L, YBX2, FAM76A, MNT, FBXO33, CAMK2G, KIAA1755, TNRC18, PRRT3, SLC4A4, CD72, NRP2, PGF, CMTM3, OTUD5, STARD3, SLCO3A1, TMEM245, FGF11,
TRABD2B, GAREM1, LGI2, ASCC2, CAPN12, DPYSL3, PABPC1L2A, RING1, HNRNPA1, ARHGDIA, STN1, KCNC4, IL4R, FBXO41, PPP3R1, EPB41L1, NAP1L4, SLC30A2, SHC3, C17orf100, IPO9, NDST1, LHX1, GIT1, FOXA1,
ATP6V1G1, LBH, KSR2, UBIAD1, SH2B3, TNFRSF19, ZNF692, ZDHHC18, UBFD1, EPHB3, RASGEF1A, CENPB, TNKS, RCE1, PITPNM3, IGDCC4, MAP3K2, COL22A1, CLCN5, MYO18B, PRDX6, RUNX1T1, SMG5, RANBP10, SAMTOR,
FOXS1, SFXN3, CPLX2, CACHD1, SOX12, STX6, MEOX1, RAB39B, PHOSPHO1, APPL2, SYT7, EHMT2, SUFU, SNX20, WAPL, GPR173, PRR29, PHLDB1, NFIX, BRPF3, BTG1, ADGRB1, RD3, LZTS2, C6orf89,
CHRM1, OSBP, NFAM1, NOTUM, KANSL1L, PLEKHH2, WIZ, SUSD6, RNF121, GNAT1, CNTNAP2, MIER2, SAP30L, SLC6A7, AGAP2, FAM222B, PYCR2, ERC1, RNF8, HCN3, XPR1, INSYN2A, IGFBP5, SMAD4, RBBP4,
SMAD2, MOCS1, MTHFSD, ADCYAP1R1, PEA15, IFNLR1, AP1S1, ST8SIA2, FBRS, IL6R, TPP1, NXPH3, PSKH1, LMTK2, TMEM184B, SPN, LINC02898, ADCY1, GDF6, ZFP91, C11orf86, CSNK1G1, RASL10B, LMX1B, FOXJ2,
WNT5A, POU2F2, STX1A, SZRD1, SLC48A1, TM9SF4, CNNM1, ELAVL3, LCNL1, KIF5C, FZD4, TLK2, RPH3AL, RRP15, SYT2, REEP3, CREBL2, CLMN, LARP4, HEMK1, TMEM178B, PGR, PAX8, NXF1, MAPK8IP3,
SLC6A9, FHIP2B, CLDN19, LPP, ZDHHC8, ZDHHC3, HYCC2, KLHL3, SP6, RAB11FIP4, NFASC, CADM3, SRC, SRF, RORA, TET3, CCNT2, YPEL2, HSPB7, MSRB3, SOCS7, SETD7, CHST3, FAIM2, LRTOMT,
WDTC1, CYB5B, ATOH8, DGKG, PLAG1, LOX, ANKRD52, NSD1, SHROOM4, AAK1, VPS53, C10orf105, FRMD4A, PODXL, STX3, BCL2L2, CCDC97, DNAJC5, N4BP3, SRRM4, KIF1A, NPTXR, ZNF592, PTGIS, IGF2BP1,
TBC1D24, NAA40, EEIG1, RAB6B, SH3PXD2A, PHF24, ASB6, ARL4C, GRIK3, SLC7A6, NSL1, NAV1, MEX3A, RIC3

Link: http://www.targetscan.org/cgi-bin/targetscan/vert_70/targetscan.cgi?mirg=hsa-miR-3064-5p
